PMC7136968-EMMM-12-e11466-s004.xlsx-GeneSets-Tumor Down - Breast Cancer Stroma - GSE31192
Homo sapiens, Enrichr library Rummagene signatures

Study: PMC7136968, GSE31192
Set type: gene sets mined from supplementary tables of open-access papers
Resource: https://rummagene.com/

Labelled down (362):
ZNF704, MYLK, RUNX1T1, ATXN3, PELI2, ZNF711, ZXDB, AIF1L, PCDHB4, PYGO1, HOXA4, ZBTB44, TMEM178A, NOSTRIN, ID4, HEPH, CAPN6, KCNMB4, QPRT, PAK3, PON3, DENND2A, SOBP, ALDH7A1, WDR86,
TET1, MICU3, CCL28, COL6A6, NFIB, ADAM12, RBPMS, RHOBTB3, SH3BGRL2, DLC1, SEZ6L2, TSHZ3, KCNA1, IL17RD, BOC, DLK1, EBF2, SEMA6A, KALRN, CPXM1, DUSP6, PENK, CCDC85A, NRXN2, TESC,
SH3PXD2B, HSPA12B, TEAD1, ABLIM3, LAMA3, EFNB2, NFATC4, NAP1L5, TDRP, CLIC5, TRIL, PROS1, LDB2, SLC25A36, ZNF667, OLFML2A, SOX17, CDKN1C, UST, ADGRA3, SRPX, RGS6, CNTNAP3C, CNTN1, RBP7,
RHOJ, FABP4, SPRY1, TLCD5, ENTREP1, NR3C2, PEAR1, ABCA8, RGMA, TMTC1, ATP13A4, CXCL2, TWIST2, EEF1A1P5, RBFOX2, MEIS1, CERS1, DPY19L2, FRMD6, PDE7B, NLGN1, ADAMTS9, HGF, PCDHB7, WLS,
GSTM1, ALDH1A2, PSMC2, HS6ST2, PTPN21, IGF1, CA6, ASTN1, ITM2A, NES, GHR, PTGS2, SLC22A3, CXCL3, TUSC3, EGFR, DPY19L2P2, DAAM1, NOVA1, SCARA5, SMAD3, CXCL1, DPY19L2P1, SELENOP, WIF1,
MUSK, DNAJC18, IQCN, EEF1A1, IGSF10, GPM6B, NDRG2, GSTM5, KLHL13, HOXA7, CNTNAP3, MME, TRNP1, LIFR, MARK1, LRP6, LCA5, APBA1, BBS2, NTRK2, LPL, MATN2, PTPN14, DIPK2A, PLD1,
GALNT17, ADGRA2, B3GALT5, EDN3, SPTBN1, GSTM2, DYNC2H1, MMP16, PCDH18, LPAR4, HTR2A, STON2, TRO, LAMA1, TF, SSBP2, KLK1, RSPO1, SYNPO2, TNMD, RBMS3, RPL37, HLF, MAMDC2, ACTG2,
EDNRB, FMN2, ADCYAP1R1, CAPN11, SESN3, PTPRG, LRRN4CL, RARA, EGFLAM, PDZD4, HIF3A, SLC25A27, EPHA2, GIPC2, NID1, PPP1R12B, SAMD5, AQP7P3, CSRNP3, TMEM237, SH3D19, PPP1R14A, DCX, CMYA5, LONRF1,
CACNA1G, ZNF697, ABCA5, GAREM1, ACTA2, CD300LG, PDGFD, MEOX2, TSHZ2, HPSE2, PIGR, IL22RA2, TTC28, PAMR1, ITIH5, NR2F1, HYDIN, CSRP1, JAM2, CPE, SCN4B, BNC1, RBPMS2, FZD7, RCAN1,
PI15, CAVIN2, CYYR1, NCALD, PCDH19, TP63, MAP3K20, EGR1, PDE5A, NFIA, HOXD10, ENPEP, PDGFA, PDZRN3, PTN, MAGI1, AQP7B, PLCB1, HOXD9, GSTM3, EFNB3, FAM13C, CXCL6, THRB, GNAI1,
MTURN, TRMT9B, DCLK1, PLG, TCF7L2, LRFN5, AQP7, DAAM2, ECRG4, INPP1, TNS1, KL, ANKRD29, KLHL29, FHL1, MYH11, LPAR1, SPATA6, NMNAT2, MEIS2, SEMA5A, PLP1, EBF1, ARHGAP6, MOCS1,
NDE1, TAC1, PLPP3, GULP1, CNN1, AFAP1L2, MEOX1, TPCN2, FREM1, CACHD1, BDKRB2, SLC25A37, AADAC, ADAM33, ALS2CL, HOXD3, GPRC5B, JUN, MAB21L1, DPYSL3, PRTG, LARP6, HOXA10, SEMA3G, DLL1,
CCDC25, ARHGAP5, GRAMD2B, PGM5, GARNL3, EBF3, CD36, SASH1, GALNT16, PLXDC1, VEGFD, GRIA3, MCC, DMD, SFRP1, IGDCC4, ARHGAP20, COL25A1, TGFBR3, PLAGL1, SEMA6D, CNTNAP3B, CLMN, RELN, MAML2,
KLF11, ZXDA, KCNJ16, ADAMTS5, BTNL9, CREB5, TRIM2, SLC7A3, CXCL5, ATL1, FOXP2, TUB, GNL1, ZNF483, GPC3, PLEKHH2, WASF3, COL14A1, STOX2, AMOTL2, PRRG3, SPRY2, SLC17A7, FAM184A, STUM,
CAV1, TRIM9, SORBS1, PTH2R, PIK3C2G, ARRDC3, COLGALT2, SRGAP1, IL11RA, AASS, UACA, LHFPL2
